Phenotype: increased cardiac muscle relaxation
Species: Mus musculus
Database: Mouse Genome Informatics, Mammalian Phenotype annotations of single-gene genotypes
Description: greater than the normal ability of the cardiac/heart muscle to lengthen following contractions, often measured by dP/dt min
Identifier: MP:0020418
Synonyms: enhanced cardiac muscle relaxation; enhanced heart muscle relaxation; increased heart muscle relaxation
Parent terms: is a increased muscle relaxation; is a abnormal cardiac muscle relaxation

Genes whose perturbation gives this phenotype (1):
- Kcne4 (potassium voltage-gated channel, Isk-related subfamily, gene 4): Kcne4<tm1Gwab>/Kcne4<tm1Gwab> PMID:26399785
